GO term: cellular response to high density lipoprotein particle stimulus
Species: Bos taurus
Database: Gene Ontology annotations
Description: Any process that results in a change in state or activity of a cell (in terms of movement, secretion, enzyme production, gene expression, etc.) as a result of a high density lipoprotein particle stimulus.
Identifier: GO:0071403
Synonyms: cellular response to high-density lipoprotein particle stimulus
Parent terms: is a cellular response to lipoprotein particle stimulus
Child terms with annotated genes: high density lipoprotein particle mediated signaling (1)
Aspect: biological process
Evidence codes: IEA electronic annotation

Genes annotated directly (1):
- ADAM17 (ADAM metallopeptidase domain 17): involved in, IEA

Further genes annotated to more specific terms (1):
- SCARB1 (scavenger receptor class B member 1)
